Organism: Candida dubliniensis CD36
Source: Gene Ontology annotations
Aspect: molecular function
Evidence codes: IEA electronic annotation

Genes annotated directly (1):
- CD36_42730 (uncharacterized protein): enables, IEA

Further genes annotated to more specific terms (1):
- CD36_13320 (type 1 protein phosphatase-activating protein YPI1)

GO term: protein phosphatase inhibitor activity
Binds to and stops, prevents or reduces the activity of a protein phosphatase.
Identifier: GO:0004864
Synonyms: phosphoprotein phosphatase inhibitor activity
Parent terms: is a phosphatase inhibitor activity; is a protein phosphatase regulator activity
Child terms with annotated genes: protein serine/threonine phosphatase inhibitor activity (1)
